CTCF_Caco-2_hg19_2 (part 1 of 3)
Homo sapiens, Harmonizome dataset ENCODE Transcription Factor Binding Site Profiles

Set type: transcription factor binding site profile
Association: gene-transcription factor binding site profile associations by binding of transcription factor near transcription start site of gene in cell line
Measurement: transcription factor DNA-binding by ChIP-seq

Genes (8108):
MIR3687-1, DNAJC1, LOC284080, SMIM7, YME1L1, STAT4, TEX26, GOSR1, GLDC, HHAT, TICAM2, TDRD5, NKTR, SLC66A3, MIR126, ZNF765, ZCCHC14, GPBP1, CHD6, HSPB9, KIF20B, STUM, CEP126, QSER1, CCDC42,
RAB1A, SGSH, BOLA3, ACTA2, TF, MIDN, MARCHF2, ZDHHC11, TMEM51, RCHY1, DLAT, BIRC3, RPS19BP1, PYGL, GRK2, RAB27A, MBD2, ZAR1L, ATP11A, PSMB7, RPS21, BRI3BP, COIL, FBXO31, TNFRSF9,
CPEB4, GAREM1, ACTL8, ZRANB3, PHB2, CWF19L2, KIF3C, MIR141, SAMM50, MIR3189, ZDHHC5, AMIGO2, NTMT1, LOC90784, LRP4, BIRC7, IL9, DUS4L, SPO11, GDE1, ARSA, FBXL19-AS1, ARHGAP19-SLIT1, GATAD1, COBLL1,
MS4A6E, NTAN1, BCAT1, CCDC85B, PTPRE, ACP7, PTGR2, XRCC6, FAM117A, CENPO, LOC729609, PPM1F, MYOM3, KIAA1671, FMOD, LINC00460, PARD3B, FAM8A1, SLC5A5, SPACDR, LOC100507501, WWC2-AS2, LINC02913, SPEN-AS1, HCG11,
PAK6, GLOD4, ARK2N, EPN2, RUNDC1, GAS5, DDX47, ZNF181, ODAD3, DARS2, CAPN7, PRPF38A, JMJD8, CD55, TTC39B, TM7SF3, RTL8A, ELFN2, NDUFV1, SECISBP2, ADAMTS17, ENKD1, ITGB8, DHRS11, ANKRD36B,
LOC91450, SH3PXD2A, TIMM50, MIR3191, PIBF1, RASSF6, GTF2F2, PDE8A, ALK, KANK4, GJC3, GSTA2, ZNF8, NPC1, SLC35B2, SNX24, LINC00240, NDRG4, VMA12, CBS, ZNF14, ADNP, VSTM2L, OR4N5, GPR173,
UBL7, COL5A2, SMAD3, GRIN2A, BBS10, LOC100130950, RTN4RL1, RASD1, MIR4514, CSRNP1, ADAMTS9-AS2, PRMT3, GPAT4, SNAPIN, KRT15, FAM162A, SF3B4, TMSB15B, DRC12, MAGIX, TMCC2, BATF2, EXOSC1, COL6A2, MAFB,
TRPT1, VTN, AGA, CD6, ASAP1-IT1, PSMD9, RICTOR, NUP37, SENP1, ARHGEF18, SCN9A, VIPAS39, TLCD4-RWDD3, ID2, PITPNA, HIRA, NAP1L1, TEAD4, APP, TSGA10, LIG4, VSTM5, UBXN1, FITM2, ALG3,
SP1, IRS1, SLC9C1, OR2A14, UBE2R2, MX2, PANK1, CASP2, STAU1, IL27, NETO2, CYB5A, NSUN6, ZYG11A, CENPM, TMEM65, PPFIA3, CRIP1, LRRC20, SHB, GNPAT, CCDC149, TRAPPC11, LZTS2, PAFAH1B1,
ARID5A, SEMA3F, CNGA4, CAVIN1, EPC1, CCNB1, WDR89, B3GAT2, MLX, MADCAM1, FAM234A, SPON1, ZNF264, TREX1, COQ10A, ARPC5L, ANP32E, B4GALT7, ST13P4, SLC17A5, KMO, H2AZ1, MIR3197, ERCC5, DCLRE1A,
GATAD2B, SELENOV, CCDC171, TMC7, CHDH, CCDC34, EIF1AD, MYOF, RBBP7, FRG1BP, IL32, MGC72080, USP22, ANKRD20A4P, MIR611, AGBL1, LCORL, CTTNBP2, ZNF146, PCBP2, CCL17, TFCP2, CEACAM5, PGM2L1, FANCM,
AKT2, CIZ1, CGRRF1, AGBL3, OMP, GMPS, GHRLOS, TYK2, RBCK1, SNAR-E, TARS3, MATK, MIR4724, CDKN2C, NMNAT3, PNPLA7, PDZD9, EIF2S1, LOH12CR2, H4C16, EFNB2, GPHA2, ERAL1, MIR135B, LMBR1,
GJB2, SCAI, BCL2L12, GADD45G, MIR1908, DBNDD2, BTBD7, MFSD6, CELP, MDN1, NDUFAF6, SUPT7L, ATXN7L3, EPB41L4A-AS1, KISS1R, PTK6, PCSK7, VPS41, SLC4A1AP, C2CD4D, ANKRD9, PNRC1, C11orf71, DDX19A, CSRP1,
STN1, IRAK4, LIMD1, DEPDC1B, INSIG2, PRDM8, NHS, SNORD111B, AIDA, NCCRP1, CA2, PAK1, ATL3, CCNT1, R3HCC1, SMIM8, ADRA2A, AGER, CCDC150, ARL4A, ST6GALNAC4, GTPBP8, FAM161B, BAMBI, HMMR,
MGAT5B, PSME2, RPP40, ATN1, SLC4A8, SNORA17B, PITPNC1, NUDT16L1, SNHG5, TNS2, POLR2H, MIR661, SH3BP5L, DNAJC11, SPSB3, LIN28B, FBXL14, N4BP1, LRRC71, TGFB1, MYOZ2, LINC00242, RSL24D1, ZNF821, APBA3,
HINT3, SEC22A, DNAJB2, MRNIP, A2ML1, ORAI1, MRPL53, CTNNA2, SMCO4, HOXA1, FAM221A, MB, ATP5F1E, DNAAF3, CCDC88A, ACACA, ASB13, CERS1, JPH1, RPS6KA1, RARS2, RBBP6, P2RY11, C2CD5, ABCC10,
TSEN2, ZDHHC7, SYNGAP1, SLC46A3, ZNF263, NPW, MYLK-AS1, MTMR6, PYROXD1, ICAM1, ATP5MC3, COPS7A, TSPAN17, ANXA7, NEDD4, RPS6KC1, PDS5B, DMC1, MTMR4, PEMT, NSUN4, RARS1, UNC13B, SOX13, ARHGEF17,
SOX18, SOCS2, SPAG4, FGF1, CTBP1-DT, CAMK4, ZNF592, SH2D5, BASP1-AS1, ZNF497, HASPIN, PCDH15, TNNT2, B3GNT7, TUBG1, PRXL2C, USP33, PIP4P2, BLOC1S5, FCHSD2, NCOR1, CSNK1G1, SIRT5, GCFC2, LOC100505658,
SRRM3, TMX2-CTNND1, PPY, SLC30A3, MED26, SLC6A4, LOC284837, ADAP2, PRR23C, LINC01600, RNF34, DFFB, CDR2, CCNT2, C1QB, KDM7A, PRELID3B, PPP1R9A, CHUK, TMEM41A, MTERF1, ACBD3, TUBGCP6, GAREM2, PIGL,
EOLA2, KANSL2, GBE1, MIR4686, NEU1, DDB1, OVOL2, PRMT2, SAMD15, TOPORS, ELL, SYPL1, PTPRT, PGGT1B, TACR1, FHOD1, HS3ST3B1, LRIG1, MAPK14, MIR184, ADAMTSL2, MTSS1, RBIS, SKIL, ANKRD44,
MYD88, HMGXB3, DGAT2, GYG1, PSRC1, AIRIM, KLHL35, FRY, POFUT4, HTR7P1, PKNOX1, SYT6, FERMT2, TBC1D24, MIR1247, ZFAND4, NME3, MYO18A, RHEBL1, MORF4L1, CADM2, PGAP4, CCT6A3P, CALHM5, SYS1,
MT1DP, ZNF284, MIR152, GAD1, TRIM44, LHB, ADM, RHBDL3, PRP4K, SCAP, TRIB1, LOC155060, EPHB1, CD160, CCDC47, SUMF2, LHPP, SLC14A1, QRFP, SPTB, SNUPN, ATOH8, IARS1, THOC5, C12orf57,
SLURP1, PXT1, DOCK8, PARP16, ATP10D, TLCD5, BRF2, NFKBIA, CDV3, APPL1, NKD2, FARP1, CTSL, RASA1, PUDP, IRS2, SHMT1, ZCRB1, PRLR, FAM76A, FMO4, BRPF1, RRP1, AK7, ANXA5,
SPINDOC, UTP6, PCCB, MPZL3, LAMTOR4, ZNF25, ZNF322, ATAD2, RAD21L1, MIR1243, TEAD3, EIF2B4, MORF4L2, ADORA2B, ABCA17P, QPCTL, TRIM13, PPP4R2, MLN, HLA-L, BMP1, ZEB1, RGS19, WDSUB1, UQCC5,
CASP7, POP1, PSMB11, CDC37L1, PDCD7, ZNF219, RPL7, VPS37D, SEPTIN7P2, NID1, OIP5, HPX, PAXBP1, APOC3, SLC25A22, FOXC1, FTO, CCDC90B, QRICH1, RFX8, SERPINA7, LRRC46, NEGR1, OSBPL3, NTS,
KDF1, CCNJ, FBXO32, GATAD2A, CDC42BPG, THUMPD1, ARHGEF2, CCDC102A, LCN15, CPSF7, SNAPC4, HIP1R, UNC5B, FMNL3, SLC26A5, PPIF, MIR760, SLC25A3, LOC389247, MAPKBP1, CHAMP1, YIF1A, RGMA, TMEM250, C1orf35,
TBC1D20, FAM76B, IGFBP3, CACNA1S, MRPL40, AFG3L2, ESYT1, CD164, C11orf16, RAVER2, EGR1, CYB5R4, CEP83, TEC, SLC7A5P2, ZNF398, ISLR2, C19orf25, PMVK, EGR2, RBBP8NL, DSE, SLC7A7, HEATR6, SNORD22,
NCOA4, MIR4767, IFNL2, APAF1, PDCD11, CSGALNACT2, MAPK1, ZNF384, IFT81, ACKR3, UBQLN4, COG3, PLEKHJ1, CD8A, KIF22, SLC22A23, MIR759, MEST, PCDHGB5, CEP89, RGS2, SHF, INTS5, RILP, PNPLA6,
TBC1D14, TMEM238, ADSS2, SPECC1, PRKAA1, MYO19, SOAT1, STIM2, SPTSSB, RPL35, ATXN3, TIPE2, THOP1, DNM2, DPP8, BNIP3, NBEA, SPATS2, DAGLA, SPRYD4, RXFP3, HPS3, PDCD10, MIR4709, CARS1,
HYOU1, CNPY2, CMTM8, B4GALT3, HMGCR, PDXK, MIR203B, VWC2L, CA13, ASAP2, CNNM2, MAVS, LMTK2, TIGD2, WSCD1, SDHD, FOSL1, PPP1R21, MIR330, GTSE1, MITD1, AJUBA, COMMD6, NCBP2, SNHG4,
FNDC4, PPP4R1, BATF3, EGR4, SEMA4G, NELFA, LDAF1, ESYT2, ANP32B, RHOG, ACAD11, GPRC5B, AURKAIP1, CHCHD10, TMEM179B, TBC1D9B, USP3, THOC6, WT1, ATF4, MIR21, SNORA70, PPP1CB, BCL11A, RAF1,
LRRC73, E2F2, ARC, VPS18, HBQ1, DENND1B, CCDC85A, NCOA3, OR51I2, SLC30A9, ZFTA, KBTBD11, FAM111B, CFAP52, HMX2, TMEM11, ACAD8, PNOC, STMP1, RPL26L1, MIR3128, GHITM, LOC100287944, MIR3130-2, DCTN6,
PFKFB3, GATD3, NCOR2, CCNL1, PSMD11, FZD3, TGFA, PADI6, ZC3H12D, ULBP1, SHTN1, TSPYL1, YTHDF2, AHSP, LETMD1, CD2BP2, NFKBIE, CMSS1, EMB, PXYLP1, AGPAT2, PTPRCAP, CCM2, CMPK1, PXN,
CHST14, PAK2, CFP, TXNL4A, GJC1, TMEM50B, TICAM1, STOML1, SLC25A17, P3H4, PCMTD2, MIR3618, MTHFD1L, TCF12, SH3GLB1, CLDN23, KLRC4, DTWD1, MIR4777, HIC1, MIR567, KHK, STEAP1, CD276, ANKRD20A5P,
FLVCR2, CFAP126, ARVCF, SNORA80B, LIAT1, STX8, GNPDA1, ZNF687, ALG1L1P, SVIP, RPS20, MRE11, FSTL4, P4HA3, PARD3, TNFRSF18, AEBP2, MMP15, KLHL22, TOB1, PIH1D1, SLC39A5, BCO2, NDUFB6, COL1A1,
CCDC71L, EEF2K, SNORA13, STBD1, MARVELD1, ZFP42, MGAT4A, FBL, CCDC77, SUCLA2, ESR2, MYH7B, GABARAP, SEM1, PRND, EIF4E, HOXA10-HOXA9, MTF2, MIR425, RILPL1, TNFRSF11A, NR1H3, FHIP1A, PSMD12, SLC36A1,
WDFY3, TMEM86A, IER3, BPI, ISY1, DNLZ, PILRB, THRAP3, OAF, RAB21, N4BP2L2, ETV2, ANKIB1, FAM66C, NEK1, ORC3, CALM3, TFIP11, LRRC10B, LOC100288181, SNX3, LANCL2, FDPS, GPR78, LGI4,
TSFM, CXCL1, TMEM243, HEYL, RRP12, STX6, MIR548Q, RAB30, WDR87, LOC100268168, ZNF148, VAV2, TRIM28, MORC4, MARF1, CDC73, KCND1, RGCC, SMPD1, PRPF19, CX3CR1, B3GNT2, EIF4ENIF1, SLC12A3, HECTD2,
RNF41, METTL9, OR8D2, IGF2R, MBD1, GH2, ERLEC1, SNORA44, RNASEH2B, CENPL, TTC14, WNT11, SLC22A4, TMOD1, NXPE1, TLE1, TRIL, ST6GALNAC2, SMNDC1, MIR3155B, KRTAP5-10, POLR1B, BORCS5, ADPRM, SNORD126,
TMEM25, BTBD18, ZNF518A, TFEB, TMEM82, CDK17, MIR1538, GHR, LINC02908, ABR, SYS1-DBNDD2, SACK1D, EIF4EBP3, TLR6, RHOB, FAM133B, GRB14, VWA3B, VRK3, KIF5B, RNF214, SIRT2, NUBP2, PNKD, ALAD,
C2CD4B, YWHAB, LDLRAP1, PTPRU, ZNF283, THBS3, SIRAL1, ZNF461, SLC37A2, FLJ21408, STX1A, PKN1, MSL3, PRICKLE4, NEK8, MATR3, SIRT4, LACTB2, SRPK1, SHC1, CHMP6, MAP4K4, SNORA61, NUDT15, POLK,
PARP4, ZNF808, NPPC, ANKRD26, CA11, RPF2, RPRML, UTP23, GIMAP5, UBXN2B, RHOT1, ACAT1, YKT6, BKGD, DCAF13, SUV39H2, CBFB, SNRPE, SOS1, GUSBP1, SCN5A, SNORD42B, MBOAT7, SORCS2, SEMA4B,
RIN1, SEPHS1, LASP1, LGI1, CASKIN1, SNORD54, ARL15, DYSF, NPY1R, SUDS3, URM1, MRPL44, NOP10, MTX1, RNF103, IGSF9, ZCCHC24, PYY, CLN3, TMEM106A, MAFA, ZNF302, MTMR9, PDGFRA, CCNO,
PHTF2, SERTAD3, LSM14B, ANKLE2, MOCS3, GFER, FDX1, NCR2, KLF11, SENP6, IL17REL, FGF19, ZNF337, NUP43, LY75, ERBB2, YAP1, KIF18A, SH3KBP1, MIR3188, QTGAL, THEM4, SEMA4C, FLNA, ARL6,
CRNDE, DUSP9, TM9SF3, ARL5C, TMEM123, TEX30, EPM2AIP1, DNMT3A, CRYZ, WASF1, RDX, NR2C1, ARMC5, GATD1, ESCO1, TTPAL, SLC2A6, SMURF1, CCT6B, ATXN7L3B, FAM47E-STBD1, ABHD13, LNX1, FTSJ3, CNOT8,
CCDC87, THADA, CDC42EP1, USH1G, POFUT3, WNT4, NKX3-1, H3-3B, MAP1LC3B, FKBP10, EIF4E2, EXOC5, LDLR, MRPS33, IDUA, PGBD2, NTF3, LIX1, RNF103-CHMP3, SLC18A1, DLG2, DENND10P1, ROBO2, UBQLN2, INO80,
LINC00482, MKNK2, ZNF747, CMPK2, CLGN, SETD2, PRMT5, PVR, INPP5E, PGRMC2, TSC2, CC2D2B, EPHX4, ABCA7, FZD5, DLG4, ACVR1, AP1S2, CRBN, LOC100506368, TRPC3, ACTR1B, HOXA7, CHMP4C, SHROOM1,
S100A14, GLIS2, BCR, RTN4R, RTN4RL2, SATB2, LTK, OR3A4P, ZCCHC9, ZNF559-ZNF177, DIAPH1, NES, IPO8, POMK, DPY30, TRIB2, MARCHF8, MLLT11, LRRC4C, SREK1IP1, GNG8, SNX4, MICAL3, TXNDC16, SLC25A15,
RBPJ, PREB, ATG3, SEC62, FAS-AS1, EYA1, MCM3AP-AS1, DNAAF5, ELN, DCLK3, SCMH1, DDN, LMO1, DLX2, ISL1, LOC100506474, SMTNL2, IL6, C1QL1, PRDM16, ADAMTS9, GTF3A, SLC9A1, ABTB2, PCGF2,
FBXO44, LCN2, FUNDC1, NHLRC2, PDGFA, SNAPC3, MYO9A, PJA2, DCLRE1B, GALC, AQP10, TYSND1, FRMD4B, MARCKSL1, MTNR1A, PON3, ENTREP2, CASP10, SNORD24, ATXN7L2, RAMP1, TRAPPC6A, PLEKHG1, GAPDH, BLID,
KCNAB2, TMEM183A, RASGEF1A, NRN1, LSM7, CAMK2B, LTBR, D2HGDH, PARP6, RFESD, F5, PCDH1, HSPA4, ATG13, DPYSL5, LTB4R2, MIR203A, LOC100506083, ALDH9A1, BEND3, RNF6, RBM4B, CD58, RNU5E-1, MECR,
HYAL3, SNRNP35, WT1-AS, ATP6V1G1, MLNR, SSH1, DLL3, RALGAPA1, WBP2, HSPA2, ACP2, NKPD1, BRIX1, MFSD8, FANCC, ATMIN, MAP4K5, BRD3OS, ZNF133, IGFBP4, GAS2L1, SGSM3, CD24, COX15, IRAK2,
RHOC, NONO, DDX55, C4orf36, TOMM22, PRAME, DMTN, DLG1, UNC119, DLL4, ZNF212, RASIP1, DET1, TDRD7, MRPL21, PCLAF, TAF12, NIT2, MAU2, H1-10, TPI1, GALT, WDR88, ZNF346, PIK3AP1,
ARL2, ZNF180, ENOX1, SH3BGRL3, KCTD20, KIAA1328, EFR3B, ERLIN2, ATP6V0CP3, DUSP16, TSLIG3A, FBXO34, POGK, RND3, ARHGAP26, NR4A1, PTPRJ, LENG1, BRWD3, CAGE1, RASSF10, GNAS-AS1, SNORA71D, AQP11, NYAP1,
CACNA2D2, ROR2, SLC19A1, H6PD, SFMBT1, RAPGEF6, SERTAD2, BCAP31, MON1B, PSME3IP1, FAXC, COL20A1, NUDT19, PARP3, LRATD1, SDHAF3, ABHD14A, SNAPC5, LONP1, RNF10, TMEM253, SLC25A37, FBXO17, G3BP1, NAGK,
UNC45A, EPHB4, PLCD3, SERGEF, ACTN1, DPH7, LOC100506085, SDR16C5, ABCB7, BTBD17, COA5, INPP5D, PPIL4, PLEKHA7, MIR3917, ETNK1, CDKN2B, ALDH6A1, RALB, COL13A1, ZNF785, ZNF860, PTPN14, TTLL12, PCOLCE2,
PIGF, TEX19, SEPTIN11, ZSWIM4, PWWP2A, MIR4513, LOC439994, ADGRD1, CHD2, TLE5, MIR194-2, PCDHA11, CFAP276, MTERF2, LOC100505549, SMOC2, EXO1, HNF4A, TMEM132A, FAM107B, SLTM, AKT1, KL, LOC653486, CIB2,
PPME1, LOC100289561, ZFAS1, HPR, MMP14, SLC4A9, TBC1D9, TINF2, MIR769, SIK1, ARFIP1, PRPF6, IGF2, ZNF425, ABHD14A-ACY1, FAM53B, PRPF18, PARL, NOL11, C3orf80, MIR4740, L2HGDH, COL6A4P1, ZMYM2, CLUL1,
HELZ2, POLR2I, COL23A1, POLR3B, IHH, MAP3K1, NDUFAF4, PEX26, PRR34, MTMR11, EGR3, TMEM120A, HECW2, ALAS1, LRIF1, TGIF2, CPNE9, OGFR, KAT5, LANCL3, COBL, IRF6, DEF6, ABHD6, SPATA2,
NTN4, FXN, SDC2, REV1, TRAM2, ROCK2, ZMYM3, FAM78A, MAPK3, SPAG1, SLFNL1, COMMD8, CCBE1, CLEC11A, PRSS22, CIP2A, LRRC58, ADPGK, WNT7B, CYP51A1, INTS7, CPVL, YIF1B, ZNF684, CTBP2,
CDC42BPA, CFL1, CDKN2A-AS1, ARL3, BRAP, BPTF, CRYBG1, KIF26B, ADGRB2, KDM6B, LEMD2, ARL4C, MTFR1, STX11, SEC31B, ASTL, RPRM, ARIH2, CPLX2, RUFY2, KDM2B, LSM6, RCAN2, GGTA1P, ZNF503,
MOXD1, PLPP3, LOC100505978, IST1, TULP3, TMEM60, OSBP2, HSP90AB1, SDR39U1, CEMIP2, TNNI2, DNAH10, ABCF2, MPST, ITPR1, SMARCE1, MOSPD3, TAF10, HOXC4, GINS2, LDHB, ZNF814, LCAT, GULP1, MAF,
URGCP, PCDHGA4, BAG3, SCO2, PAX9, COXFA4L2, PHAF1, ZEB1-AS1, HMOX2, FANCF, NUDT21, EEF1A2, COG5, POLR3E, WDR83OS, UNC50, RFX7, ARSI, SPIN2B, BTBD3, REXO1, NKX1-2, TUBB2B, LIPT1, MCM3AP,
PIR, SYNE2, SEMA3C, NEURL3, PLEKHG2, LOC100132352, OR4S1, ELL3, FOXD1, ZNF668, CRK, NOCT, SLC27A4, EXT2, LOC154761, VDAC2, CLCN2, SIX5, SUGP2, ARL6IP6, CCT3, BBS1, OLA1, TMEM135, ZSCAN29,
TAF5, USO1, BRD8, TMEM134, RNF141, B4GALT4, GMPPA, TMEM43, NOMO1, ZNF700, POLG2, FBXO41, SCARNA11, WNT9B, TBPL1, ZNF449, MIR1915HG, KCNH6, PKP4, RP9, KLHL23, SCG2, ARL2-SNX15, STAU2, AKR1B1,
ARHGDIA, MIR145, SLC35A1, TPPP3, KBTBD3, MIR9-2HG, TFAP4, DEPTOR, SLC25A51, MAIP1, HDAC3, ALDH16A1, CDC42BPB, MAP2, BANF1, CABP2, ZNF221, KCTD11, FIS1, SAMD5, PTGR1, GNA13, UBR1, SURF2, SLC43A1,
SRSF1, DCTN1, NEO1, FOSL2, KCNQ1OT1, MIF, FRA10AC1, CCDC82, KIT, SLC6A6, HES4, SMARCD1, RFX2, AFG2A, NUDT9, CDKN1B, LRRN3, YTHDF1, ZFP3, MIR1252, FBXL8, WDR38, ESPL1, UBR7, MAN2A1,
HOXA4, LTBP1, NUP107, MTFP1, MIR770, HMGB3P1, LOC100287042, LOC728084, NFAT5, CUEDC2, MET, CLYBL, HTT-AS, NDUFC2, DOP1A, MPLKIP, CASTOR1, CD59, TDRD3, TARS2, UBE2D2, HNRNPA2B1, NAA30, AMER1, STX10,
CYP4V2, PLEKHA3, KIF1B, CNKSR3, PDCL, NME1-NME2, LOC100507373, DIDO1, RAPGEF3, H2AC25, ESRP2, PIK3IP1, TUBA1A, DLEU1, MAP1LC3C, MIR615, LYRM7, MYEOV, KIAA1143, GFM2, SH2B3, RASGEF1B, CCDC97, ERBIN, CIAO1,
RAB11A, ZC3H7B, C9orf163, TMEM68, ZNRF3, NPFF, RYBP, LINC01816, ZSWIM6, MARCKS, SLC17A9, LOC100129518, LITAF, PKHD1, TMEM201, PCF11, USPL1, RABGGTA, SETD1B, IPO13, RAVER1, RPP14, SIN3A, MIR589, ASB16,
MRPL10, SUSD6, LINC00652, PIAS1, KIF12, TLR5, SEMA6A, KCNQ1DN, TRA2A, DNAAF2, MYLK4, GJD3, SCGB2A2, SPMIP7, MYRF, PAFAH1B2, ZBED11, NUDT8, GPR39, SFXN2, GNAT1, SLC29A3, NUDT5, CEMIP, ULK2,
CNOT2, SLC10A2, TRMT2A, MTHFSD, PSME4, SH3RF1, ZNF670-ZNF695, COPE, FGF8, FABP6, FIMP1, HTR1A, ADGRG3, PPL, MAGED1, TRANK1, P3H3, IGBP1, ARHGEF16, RESF1, VEGFA, MIR3940, ROR1, STAG2, DBNDD1,
CNTFR, UGCG, SLC2A11, CSNK1G3, EARS2, SPRR1B, PLBD2, EPB42, HTR7, FXYD7, UPK3B, TESK1, ZXDC, GADD45B, DIP2A, JADE1, TIGD4, OPN5, RUBCN, CLUHP3, COLCA1, RAN, TNFAIP3, SCNN1G, MTHFD2,
CDC40, GPALPP1, MROH8, TAGLN2, SLC52A3, CYP20A1, VEGFD, ZNF567, CYRIB, GPR83, NRTN, NPRL2, PAWR, DHX9, YIPF6, LOC100507600, PDGFB, MIR4647, SCAND1, ADRA2B, BCOR, HS1BP3, SIGLECL1, NBR2, POLR2J4,
AAMDC, CCP110, DLL1, TPMT, GSAP, RBPMS, TXNDC11, PLS1, FANCA, MRFAP1L1, LOC100630918, CYB561D1, LRBA, ZNF491, CDCA4, HPS6, ANXA2R, PROKR1, SNORD50A, FEM1A, SETD1A, TMEM209, TRPC7, FLJ42351, TGFBI,
TIPRL, H3C7, ZNF225, TNNT3, FAM199X, SSU72, PRKAR1B, GATB, PLBD1, ZNF771, LOXHD1, LXN, WDR33, PAN3-AS1, ACYP2, SPINK1, ARAP2, MELTF-AS1, NOTCH1, EEF2, CMKLR1, IFFO1, PCP4, SLC38A1, NHERF2,
PSTK, NHLRC3, MAP3K8, C11orf52, ELOF1, ATP2A2, DNPEP, PAPLN, MLLT10, TOX, UCKL1, ZNF436, AACS, CARMIL1, SNORD36C, ANKRD31, COLEC12, DKK1, PTPRS, SLC22A17, METRN, WDR25, MIR4761, LPCAT3, TIGAR,
HOXB4, ISY1-RAB43, KLHL5, MAP3K5, SENP5, DDX42, TMEM230, IRF2BP2, NADK, SPPL2B, FNDC3A, CCT7, TSPAN16, LIMK2, NAGS, MIR449C, MIR101-1, EIF4H, SLC13A2, KREMEN2, MIR3198-2, LOC100288069, METTL26, POLH, FAM86C2P,
NUDT17, TMEM219, HDAC4, FAF2, MORN5, BECN1, LOC729970, PTGER1, H1-10-AS1, PRSS56, TSEN34, CCNK, CLP1, PDE4DIP, TRAPPC3, ZDHHC13, PPP1R37, CNNM4, R3HDM1, DZIP1L, BEST4, GOLGA8A, DECR2, GAS1, TBC1D21,
MYO5B, RPL11, SLC25A39, NPAT, LGALSL, TMEM18, TPGS1, HNRNPF, TUG1, TTLL11, ADRA2C, MIR345, LINC01465, RHNO1, NR2F6, SH3RF2, PCID2, KAT6B, SMIM45, WIPF1, MIR124-3, STOX1, STX18, CCDC175, CRKL,
MUS81, SPOPL, BANK1, WNK1, ZMYND12, SAXO5, ACVR2A, RAD1, PLEKHA8P1, SORD, TCHH, DDB2, GYS1, ARPC3, TPD52L1, FAM171A2, CFAP97D1, CEP70, SNX15, GOLGA1, SNORA81, FSCN2, SNRPD3, LAMP3, EIF4E1B,
PEX11B, TSACC, IDE, MED14, CERS5, SWAP70, TRIM7, HDAC2, CEBPG, GLCCI1, HACL1, PPARGC1B, CACYBP, FBXW4, LSG1, ING5, MIR578, NSFL1C, LAMB2, LACTB, SLC11A2, SLC35A5, NDUFV2, LBX1, SEC13,
PLOD3, MRPL46, PSG1, EDN2, COPS5, CDC50CP, PYGO1, SRCIN1, MKKS, MRPL12, PIGV, HIPK2, PKHD1L1, ZNF692, ABCC5, DLX3, RFPL2, PPP1R3B, NCAPD2, RUVBL2, NAGA, ZIC2, PCNA-AS1, POLR2C, ZNF319,
MIMS2, MEF2D, CBLL1, DAZAP1, IGFBP5, PACC1, KIF9, NBN, APLF, YY1, CREB5, ITGB3, TMED8, NECAB2, ZC3H13, FBXW5, STT3B, NPHP3-ACAD11, MRPL34, SYNJ2, CLPTM1, TMEM267, PTRHD1, C3orf18, SPOCD1,
REEP5, MIR33B, SH2B2, NMRAL1, LINC02870, DOCK9, ACBD6, NRIP3, MIR25, PRELID1, KRT82, CPNE3, ARHGAP19, FAHD2A, CFLAR-AS1, CCDC148, TTC9, UQCRH, GAS2L3, GPR149, TRIM65, TMC5, AHCY, SUOX, NPNT,
RAB23, CPNE7, XXYLT1, C11orf24, PLEKHG6, P2RX4, ZNF460, PUS7L, NOC3L, PLK4, LOC283335, OVCA2, GOLM1, WDR5, CEP95, DDX46, ADRB1, NBL1, PRDX6, SLC25A19, IBA57, KRTAP5-5, STC2, TADA2A, ZHX1-C8orf76,
TMEM185B, CCNE2, CIAO3, TMEM74, IPO9, PRR14L, SCRIB, STAMBPL1, MIMS1, NLE1, ERMN, LARGE2, ANK3, S100P, TNFRSF14, FIBCD1, EPCIP-AS1, RETREG2, AKR1A1, PLPP2, SUN1, OTUD3, ARHGAP12, C1QBP, MIR4690,
ADAM11, PHYHIPL, FER, MIR3663, KRTAP5-11, CHD9, RAB3IP, TEX22, GLB1L2, LOC730668, RPL41, NXPH4, EEIG2, C22orf23, SCARNA16, ZNHIT1, PLK3, MSX2, CSPP1, ANTKMT, CTNNBL1, RNMT, CLDN7, DENND1C, INO80D,
STARD3NL, RNU4ATAC, CDC14A, AKIP1, EZR, IGSF11, PRAP1, PLEKHA6, TMEM87B, LYPLAL1, RIOX1, PRDX5, APOD, TMEM268, TBATA, AXDND1, C12orf71, MSI1, PRR5-ARHGAP8, DTX4, ZNF442, DNAJC15, G0S2, PTTG1IP, LCE1F,
HIBCH, ASB16-AS1, MIR197, RFC3, NCAM2, FLII, VPS13D, METTL17, GRM8, ZNF256, RNF145, ZNF607, TLE3, PPP1R16A, LRCH1, MS4A15, MIR3615, BRWD1-AS1, ANKRD13B, ESRP1, PDLIM2, OLFML2B, TOP2A, TUBGCP2, SMPDL3A,
XPR1, NRDE2, MIX23, FHOD3, PITPNM1, HIGD1C, GLUL, DNAI7, RHCG, ECE2, RXRA, MRPS12, NF2, RNF152, FMO6P, ETFDH, RPRD2, DYNLL1, RANGAP1, SECTM1, JADE2, HEBP2, VDR, RFXAP, FNBP1L,
NMI, WDR19, SNORA24, CYFIP1, TOP1MT, MARK3, HPN, MOGS, MID1IP1, CENPS-CORT, KGD4, VCP, KDM1B, TXNDC9, TJP1, MIR3130-1, PIEZO1, CNTROB, MIR4291, KATNBL1, TLR1, PRNT, C5orf34, THAP8, ZNF589,
KLHDC2, GDI2, PGAM1, ASCL2, DPF1, CNN3, RALGPS2, RRH, CNOT11, MAPK1IP1L, TMEM127, KLF1, SNRPC, TMEM52, NUP98, EPPIN, DCAF12, SFT2D3, MIR200C, PIGU, CHN2, RDH14, HOXB5, AMIGO3, MLXIPL,
PLD6, ALKBH2, HMGN2, TAS2R38, UBFD1, TXNRD2, CHD1L, TMED10, SKP1, PRPSAP1, RAB9A, MSL2, TSC22D2, CD83, ZNF600, PDX1, SYMPK, CNKSR1, FLOT2, IER5L, CERK, MYCN, TMEM95, SIRAL2, PRR15,
MIR19A, RBM12B-AS1, C3orf36, PPM1G, PDRG1, FBLN1, POPDC1, GGNBP1, SLC7A6, UGT1A5, HTR1E, PAX2, FADS6, PTPN1, GNAI1, IDH1, MIR449B, SFXN5, PRELP, RGS10, SNRK, CABLES1, FA2H, MYL6, COL8A2,
INCENP, DAPK2, PKN3, ODAPH, GAS6, FKBP1A, LAMA3, AS3MT, NCK1, AP1B1, BAG5, TMEM214, SLC35B1, GLB1L3, MKRN2, H4C3, HAPLN2, SPAG8, ZNF419, C19orf73, MIR3155A, MIR1281, GUK1, ARHGAP42, PCDHGA10,
HAS2, MIR3913-2, KCNH4, ZNF20, NFYA, AQP1, MIR4536-1, ECPAS, GP1BB, TPI1P2, MFGE8, ZNF543, FAM78B, BCAT2, SNORD50B, STAM, UQCR11, PIGW, MYBPH, DSC2, CCR1, GATA3, ZFYVE16, NASP, LMOD1,
RAB12, SLC7A8, THSD1P1, POR, ERICH6, ELMO3, TMEM273, DSN1, PIK3CA, H2AC4, CDK5R1, SMOC1, OLFML2A, ALDH7A1, ZNF551, SDHA, POLE, USF2, SELENOM, ZBTB39, PLEKHB2, ZDHHC16, LINC02210, TBX1, HUNK,
PABPC1L, SCN3B, ZGPAT, TIMP2, FAM53C, PATL1, ARF3, ACTR10, TSTD2, CISH, SEPTIN7, BLOC1S5-TXNDC5, SF3A2, EPHB2, MAPK7, CLDN1, MIR3935, MFF, RNASE7, F11R, FADD, MACROD1, DCXR, SMAD1, PHC1,
GRN, PLA2G15, MRPS27, STK10, TBC1D10A, CHRM1, RHOT2, ACTR5, IFT22, EPC2, CPE, FABP3, RSAD1, LSM4, RASGRP2, FLNB, VNN1, RBM15, PSTPIP2, CPEB3, ANKRD10, MIEN1, PMM2, NIPSNAP3A, ALX1,
LOC100507577, VASP, FBXL13, MCCC1, CLHC1, USP27X, BBS9, GPR108, DISC1, ACIN1, LLGL2, CNIH1, PSMG3, SRPX, NDST3, ENDOV, ZNF417, ZNF664-RFLNA, STK17B, GAS2, ATG101, CCN3, TUBA1C, MRPS18C, SS18L1,
HTT, P3H1, LZIC, UVSSA, RAB43, USP14, TBX6, CR2, PRMT8, SIPA1L3, PPP3CA-DT, RIT1, LOC100294362, ZSCAN2, STAG1, TDP1, ELOA2, ATF5, PINK1, CIMIP5, ANGPT1, EPAS1, VPS25, RGS4, EME2,
VPS4A, BTN1A1, TANC1, TMEM63A, HPCA, NEBL, SUN5, WDR75, SLC19A2, CDC25B, MEX3C, C2orf42, LETM2, TOPBP1, POLI, ZNF266, NUS1, MRPS17, OXR1, CMC2, CAMKK2, MPDU1, BHMT, PPP5C, PAN3,
C16orf86, AASDHPPT, FOXM1, MALL, SLC25A32, CYP2R1, RFC2, LINC01550, KNDC1, CFAP418, UBE2L6, PRDM5, ADAM15, SLC35B4, MASTL, LOC100499489, KLHL11, RAB35, H2AZ2, MARCHF7, ZNF772, SNX2, LY6E-DT, NUMB, RIOK1,
PRPF40B, PLPP5, TAF1D, TTLL1, MLLT10P1, NBPF10, FAR1, KLF6, POU6F1, WFDC9, JUP, MIR3913-1, ELL2, APOL4, POFUT1, METTL25, ATP6V1C2, STEAP1B, SEPHS2, LIN9, RBKS, CCDC142, NUGGC, IL20, MAZ,
AJM1, POU2F2, CILP, STYX, FLVCR1, NEXMIF, SP9, SIRT1, ANO6, UPK2, INPP5K, PRADC1, KLC2, AVPR1A, COX14, APPL2, RPS27L, MIR3654, KCNK13, ENTPD7, TMEM217, HELLS, H1-7, SEC22C, RRAD,
STAT6, DECR1, DYNC1LI2, FSTL3, SLC35H1, PPP1CA, HACD1, NTRK2, APOL2, UBE2Q2P1, CCKBR, LRRK1, C5orf63, SLC27A2, PTPRM, DAD1, COQ2, UBTD2, DFFA, SHC4, AP5Z1, PRTG, AHSA2P, PLEC, BMP4,
ISL2, CAMKK1, TNFRSF12A, FUCA1, CARMIL2, IFI6, NLRX1, CLPB, SLC25A5-AS1, TCN1, ALG10, HCAR1, DCTN2, NCOA7, MMS19, SLC16A9, FADS2, ANKRD39, TLR3, CDK14, JUN, STK38, RET, DGAT1, CEP43,
DLX4, ARHGAP21, EHBP1L1, CCSER2, NANOS1, SCRN2, SYAP1, MRGPRF, PTCD2, CPSF1, ADIPOR2, PLCB1, TMEM255B, PTHLH, NUP160, CELF1, ITPKB, TMEM237, ATP6V0A1, SLC2A13, NUB1, STX2, STPG2, TP53BP1, EPHA10
